# RNA splicing

Organism: Homo sapiens
Source: Harmonizome dataset GO Biological Process Annotations 2025
Set type: biological process
Association: gene-biological process associations from curated gene annotations
Measurement: association by literature curation

The process of removing sections of the primary RNA transcript to remove sequences not present in the mature form of the RNA and joining the remaining sections to form the mature form of the RNA. (Gene Ontology, GO_0008380)

Genes (93):
- YJU2 (YJU2 splicing factor homolog)
- RP9 (RP9 pre-mRNA splicing factor)
- PRPF18 (pre-mRNA processing factor 18)
- TXNL4A (thioredoxin like 4A)
- BCAS2 (BCAS2 pre-mRNA processing factor)
- CELF3 (CUGBP Elav-like family member 3)
- NOVA1 (NOVA alternative splicing regulator 1)
- SLU7 (spliceosome associated SLU7)
- TRA2B (transformer 2 beta homolog)
- LSM4 (LSM4 homolog, U6 small nuclear RNA and mRNA degradation associated)
- NRDE2 (NRDE-2, necessary for RNA interference, domain containing)
- SF3B1 (splicing factor 3b subunit 1)
- PRPF3 (pre-mRNA processing factor 3)
- SNRPD2 (small nuclear ribonucleoprotein D2 polypeptide)
- PDCD7 (programmed cell death 7)
- MAGOHB (mago homolog B, exon junction complex subunit)
- CDK12 (cyclin dependent kinase 12)
- WDR83 (WD repeat domain 83)
- LUC7L3 (LUC7 like 3 pre-mRNA splicing factor)
- SF3B2 (splicing factor 3b subunit 2)
- SNRPF (small nuclear ribonucleoprotein polypeptide F)
- SNRPN (small nuclear ribonucleoprotein polypeptide N)
- PPP1R9B (protein phosphatase 1 regulatory subunit 9B)
- WBP4 (WW domain binding protein 4)
- SNRPB (small nuclear ribonucleoprotein polypeptides B and B1)
- ARVCF (ARVCF delta catenin family member)
- DDX47 (DEAD-box helicase 47)
- SNRPG (small nuclear ribonucleoprotein polypeptide G)
- WT1 (WT1 transcription factor)
- PPIG (peptidylprolyl isomerase G)
- YJU2B (YJU2 splicing factor homolog B)
- ZMAT5 (zinc finger matrin-type 5)
- SNRNP40 (small nuclear ribonucleoprotein U5 subunit 40)
- HNRNPC (heterogeneous nuclear ribonucleoprotein C)
- KHSRP (KH-type splicing regulatory protein)
- SNRPA1 (small nuclear ribonucleoprotein polypeptide A')
- TCERG1 (transcription elongation regulator 1)
- RNF113B (ring finger protein 113B)
- SCAF11 (SR-related CTD associated factor 11)
- SMNDC1 (survival motor neuron domain containing 1)
- TNFAIP8L2-SCNM1 (TNFAIP8L2-SCNM1 readthrough)
- PRPF4 (pre-mRNA splicing tri-snRNP complex factor PRPF4)
- CCAR2 (cell cycle and apoptosis regulator 2)
- DDX23 (DEAD-box helicase 23)
- MBNL1 (muscleblind like splicing regulator 1)
- DHX8 (DEAH-box helicase 8)
- GEMIN2 (gem nuclear organelle associated protein 2)
- NCBP2 (nuclear cap binding protein subunit 2)
- SNRNP35 (small nuclear ribonucleoprotein U11/U12 subunit 35)
- SNRNP48 (small nuclear ribonucleoprotein U11/U12 subunit 48)
- RSRC1 (arginine and serine rich coiled-coil 1)
- ZCRB1 (zinc finger CCHC-type and RNA binding motif containing 1)
- PRPF8 (pre-mRNA processing factor 8)
- PRPF6 (pre-mRNA processing factor 6)
- RRAGC (Ras related GTP binding C)
- SNRPD3 (small nuclear ribonucleoprotein D3 polypeptide)
- RNF113A (ring finger protein 113A)
- USP39 (ubiquitin specific peptidase 39)
- SRSF7 (serine and arginine rich splicing factor 7)
- ACIN1 (apoptotic chromatin condensation inducer 1)
- RBM8A (RNA binding motif protein 8A)
- SRSF10 (serine and arginine rich splicing factor 10)
- FUS (FUS DNA/RNA binding protein)
- SMU1 (SMU1 DNA replication regulator and spliceosomal factor)
- HNRNPH3 (heterogeneous nuclear ribonucleoprotein H3)
- IVNS1ABP (influenza virus NS1A binding protein)
- MPHOSPH10 (M-phase phosphoprotein 10)
- SRSF4 (serine and arginine rich splicing factor 4)
- LSM1 (LSM1 homolog, mRNA degradation associated)
- LSM6 (LSM6 homolog, U6 small nuclear RNA and mRNA degradation associated)
- SFPQ (splicing factor proline and glutamine rich)
- RNPC3 (RNA binding region (RNP1, RRM) containing 3)
- U2AF1 (U2 small nuclear RNA auxiliary factor 1)
- PRMT1 (protein arginine methyltransferase 1)
- NOL3 (nucleolar protein 3)
- RNPS1 (RNA binding protein with serine rich domain 1)
- NCBP1 (nuclear cap binding protein subunit 1)
- SNRNP25 (small nuclear ribonucleoprotein U11/U12 subunit 25)
- SF3B4 (splicing factor 3b subunit 4)
- USB1 (U6 snRNA biogenesis phosphodiesterase 1)
- DDX39B (DExD-box helicase 39B)
- DHX16 (DEAH-box helicase 16)
- ZRSR2 (zinc finger CCCH-type, RNA binding motif and serine/arginine rich 2)
- TARDBP (TAR DNA binding protein)
- PPARGC1A (PPARG coactivator 1 alpha)
- SF3A3 (splicing factor 3a subunit 3)
- SRPK2 (SRSF protein kinase 2)
- SRRM1 (serine and arginine repetitive matrix 1)
- DHX15 (DEAH-box helicase 15)
- SRPK1 (SRSF protein kinase 1)
- SF3B3 (splicing factor 3b subunit 3)
- DBR1 (debranching RNA lariats 1)
- SYNCRIP (synaptotagmin binding cytoplasmic RNA interacting protein)

Link: http://amigo.geneontology.org/amigo/term/GO:0008380
